Gene set: Increased Bone Trabecula Number MP:0010868
Species: Mus musculus
Database: Enrichr library MGI Mammalian Phenotype Level 4 2024
Set type: genes associated with a phenotype
Resource: http://www.informatics.jax.org/

Genes (48):
- Lrrk1 (leucine-rich repeat kinase 1)
- Cebpb (CCAAT/enhancer binding protein beta)
- Npffr2 (neuropeptide FF receptor 2)
- Mir188 (microRNA 188)
- Sqstm1 (sequestosome 1)
- Alpl (alkaline phosphatase, liver/bone/kidney)
- Sh3bp2 (SH3-domain binding protein 2)
- F2r (coagulation factor II thrombin receptor)
- Tnfrsf11a (tumor necrosis factor receptor superfamily, member 11a, NFKB activator)
- Tmem64 (transmembrane protein 64)
- Galnt3 (polypeptide N-acetylgalactosaminyltransferase 3)
- Dmp1 (dentin matrix protein 1)
- Socs2 (suppressor of cytokine signaling 2)
- Ncor2 (nuclear receptor co-repressor 2)
- Zfp467 (zinc finger protein 467)
- Snx10 (sorting nexin 10)
- Sost (sclerostin)
- Gata1 (GATA binding protein 1)
- Lgals3 (lectin, galactose binding, soluble 3)
- Slc5a1 (solute carrier family 5 (sodium/glucose cotransporter), member 1)
- Phospho1 (phosphatase, orphan 1)
- Ibsp (integrin binding sialoprotein)
- Siglec15 (sialic acid binding Ig-like lectin 15)
- Nbr1 (NBR1, autophagy cargo receptor)
- Ctsk (cathepsin K)
- Ptpre (protein tyrosine phosphatase receptor type E)
- Hivep3 (human immunodeficiency virus type I enhancer binding protein 3)
- Inpp4b (inositol polyphosphate-4-phosphatase, type II)
- Cav1 (caveolin 1, caveolae protein)
- Fos (Fos proto-oncogene, AP-1 transcription factor subunit)
- Agtr2 (angiotensin II receptor, type 2)
- Cd68 (CD68 antigen)
- Lrp4 (low density lipoprotein receptor-related protein 4)
- Tyrobp (TYRO protein tyrosine kinase binding protein)
- Csf1 (colony stimulating factor 1 (macrophage))
- Farp2 (FERM, RhoGEF and pleckstrin domain protein 2)
- Tnfsf11 (tumor necrosis factor (ligand) superfamily, member 11)
- Sfrp4 (secreted frizzled-related protein 4)
- Ptpn2 (protein tyrosine phosphatase, non-receptor type 2)
- Mir185 (microRNA 185)
- Pdia3 (protein disulfide isomerase associated 3)
- Apoe (apolipoprotein E)
- Sbno2 (strawberry notch 2)
- Clcn7 (chloride channel, voltage-sensitive 7)
- Thra (thyroid hormone receptor alpha)
- Slc5a2 (solute carrier family 5 (sodium/glucose cotransporter), member 2)
- Jdp2 (Jun dimerization protein 2)
- Idua (iduronidase, alpha-L)
